Organism: Mus musculus
Source: MSigDB 2026.2.Mm, GO cellular component

Members (17):
- Mrto4 (mRNA turnover 4, ribosome maturation factor)
- Wdr74 (WD repeat domain 74)
- Mak16 (MAK16 homolog)
- Ebna1bp2 (EBNA1 binding protein 2)
- Nsa2 (NSA2 ribosome biogenesis homolog)
- Pes1 (pescadillo ribosomal biogenesis factor 1)
- Zfp622 (zinc finger protein 622)
- Wdr12 (WD repeat domain 12)
- Nip7 (NIP7, nucleolar pre-rRNA processing protein)
- Casp8 (caspase 8)
- Rrs1 (ribosome biogenesis regulator 1)
- Ftsj3 (FtsJ RNA 2'-O-methyltransferase 3)
- Ddx54 (DEAD box helicase 54)
- Bop1 (block of proliferation 1)
- Noc2l (NOC2 like nucleolar associated transcriptional repressor)
- Ppan (peter pan homolog)
- Rpf1 (ribosome production factor 1 homolog)

Gene set: GOCC_PRERIBOSOME_LARGE_SUBUNIT_PRECURSOR
preribosome, large subunit precursor
Exact source: GO:0030687
